Organism: Canis lupus familiaris
Source: Gene Ontology annotations
Aspect: biological process
Evidence codes: IEA electronic annotation

Genes annotated directly (1):
- SARS1 (seryl-tRNA synthetase 1): involved in, IEA

GO term: negative regulation of vascular endothelial growth factor production
Any process that stops, prevents or reduces the frequency, rate or extent of vascular endothelial growth factor production.
Identifier: GO:1904046
Synonyms: down regulation of vascular endothelial growth factor production; down regulation of VEGF production; down-regulation of vascular endothelial growth factor production; down-regulation of VEGF production; downregulation of vascular endothelial growth factor production; downregulation of VEGF production
Parent terms: is a negative regulation of cytokine production; is a regulation of vascular endothelial growth factor production
Regulates: negatively regulates vascular endothelial growth factor production
